embryonic/larval midgut cell
Drosophila melanogaster, FlyBase phenotype annotations (phenotypic class, or the anatomical structure affected)

Cell of the embryonic or larval midgut.

Identifier: FBbt:00001886
Parent terms: is a somatic cell; part of embryonic/larval midgut
Child terms with annotated genes: adult midgut progenitor cell (8); embryonic/larval midgut muscle cell (4); larval midgut enterocyte (3)

Genes whose perturbation gives this phenotype (1):
- Mtmr6 (Myotubularin related protein 6): Mtmr6<Δ> (decreased number, somatic clone, third instar larval stage) PMID:32915229

Further genes annotated to more specific terms (15):
Mad, sxc, Pngl, tkv, kst, pit, bap, vn, Egfr, pHCl-2, Ras85D, AMPKalpha, tin, HLH54F, Gp93
